detection of diacyl bacterial lipopeptide (GO:0042496)
Homo sapiens, miEAA, GO Annotations indirect mature

microRNAs (32):
hsa-miR-4755-3p, hsa-miR-101-5p, hsa-miR-143-3p, hsa-miR-23a-5p, hsa-miR-7153-3p, hsa-miR-105-5p, hsa-miR-19b-3p, hsa-miR-106b-5p, hsa-miR-23c, hsa-miR-3611, hsa-miR-6821-3p, hsa-miR-335-5p, hsa-miR-154-5p, hsa-miR-6790-3p, hsa-miR-6131, hsa-miR-1245a, hsa-miR-6848-3p, hsa-miR-146a-5p, hsa-miR-95-5p, hsa-miR-130a-5p, hsa-miR-3663-5p, hsa-miR-23b-3p, hsa-miR-23a-3p, hsa-miR-501-5p, hsa-miR-378a-5p,
hsa-miR-6513-3p, hsa-miR-2681-5p, hsa-miR-19a-3p, hsa-miR-6843-3p, hsa-miR-3185, hsa-miR-640, hsa-miR-8079
